# Cercopithecine betaherpesvirus 5 chemokine vCXCL8 (gene: UL146E)

Organism: Homo sapiens
Source: Enrichr library Virus-Host PPI P-HIPSTer 2020
Set type: human proteins that interact, or are predicted to interact, with a virus or viral protein
Resource: http://phipster.org/

Genes (10):
GSK3B TRIB3 CTNNB1 CDK2 GRB2 ATM CSNK2A1 SRC EGFR ARHGEF4
